# congenital disorder of glycosylation Ih

Organism: Rattus norvegicus
Source: Rat Genome Database disease ontology annotations
Evidence codes: ISO sequence orthology

A congenital disorder of glycosylation I that is characterized by gastrointestinal symptoms (diarrhea, vomiting, feeding problems with failure to thrive, protein-losing enteropathy), edema and ascites (including hydrops fetalis), hepatomegaly, renal tubulopathy, coagulation anomalies due to thrombocytopenia, brain involvement (psychomotor delay, seizures, ataxia), facial dysmorphism (low-set ears and retrognathia), pes equinovarus, and muscular hypotonia and has material basis in heterozygous mutation in the gene encoding dolichyl-P-glucose:Glc-1-Man-9-GlcNAc-2-PP-dolichyl-alpha-3-glucosyltransferase on chromosome 11q14.

Genes annotated directly (1):
- Alg8 (ALG8, alpha-1,3-glucosyltransferase): ISO from CTD; ISO from OMIM; ISO from ClinVar PMID:12480927; 1 more

Identifier: DOID:0080560
Synonyms: ALG8-CDG; ALG8 CONGENITAL DISORDER OF GLYCOSYLATION; CDG1H; CDG IH; CDGIH; congenital disorder of glycosylation 1h
Parent terms: is a congenital disorder of glycosylation type I; is a autosomal recessive disease
